# protein localization to synapse

Organism: Macaca mulatta
Source: Gene Ontology annotations
Aspect: biological process
Evidence codes: IBA biological aspect of ancestor; IEA electronic annotation

Any process in which a protein is transported to, and/or maintained at the synapse, the junction between a nerve fiber of one neuron and another neuron or muscle fiber or glial cell.

Genes annotated directly (3):
- BSN (bassoon presynaptic cytomatrix protein): involved in, IBA; IEA
- DLG4 (discs large MAGUK scaffold protein 4): involved in, IEA; IBA
- PCLO (piccolo presynaptic cytomatrix protein): involved in, IBA; IEA

Genes annotated directly: involved in, IBA (6):
DLG1, DLG2, DLG3, RIC1, STAU1, STAU2

Genes annotated directly: involved in, IEA (6):
- DAG1 (dystroglycan 1)
- NLGN1 (neuroligin 1)
- NPHS1 (NPHS1 adhesion molecule, nephrin)
- RELN (reelin)
- SHANK1 (SH3 and multiple ankyrin repeat domains 1)
- NLGN2 (neuroligin 2)

Further genes annotated to more specific terms (32):
CNIH3, MECP2, ERBB4, ZDHHC12, LRRC7, NRXN2, HSPB1, CACNG7, ERBB2, RAB27A, SACM1L, NSG1, LGI1, MAP1A, GRIP2, GRIP1, LHFPL4, CACNG2, EXOC4, NRXN1, CACNG3, RAB8A, C1QL3, SNAP47, NETO2,
STX3, RAPSN, RAB11A, A0A1D5QGH4, NRXN3, NETO1, C1QL2

Identifier: GO:0035418
Synonyms: protein localisation to synapse
Parent terms: is a protein localization to cell junction
Child terms with annotated genes: protein localization to postsynapse (28); gephyrin clustering involved in postsynaptic density assembly (5); protein localization to presynapse (5)
